Asymmetry of the thorax
Homo sapiens, DisGeNET, all sources

UMLS: C1858033
Class: Finding

Score 0.1 to 0.3 (12):
- AKT1 (AKT serine/threonine kinase 1)
- FLNC (filamin C)
- IGF2 (insulin like growth factor 2)
- NRAS (NRAS proto-oncogene, GTPase)
- PTEN (phosphatase and tensin homolog)
- TTN (titin)
- KCNQ1OT1 (KCNQ1 opposite strand/antisense transcript 1)
- TMCO1 (transmembrane and coiled-coil domains 1)
- ANTXR1 (ANTXR cell adhesion molecule 1)
- AMER1 (APC membrane recruitment protein 1)
- H19 (H19 imprinted maternally expressed transcript)
- TTN-AS1 (TTN antisense RNA 1)
